# protein targeting to peroxisome

Organism: Mus musculus
Source: Gene Ontology annotations
Aspect: biological process
Evidence codes: IBA biological aspect of ancestor; IDA direct assay; IEA electronic annotation; IMP mutant phenotype; ISO sequence orthology; ISS sequence or structural similarity; TAS traceable author statement

The process of directing proteins towards the peroxisome, usually using signals contained within the protein.

Genes annotated directly (5):
- Pex7 (peroxisomal biogenesis factor 7): acts upstream of or within, IMP PMID:12915479
- Zfand6 (zinc finger, AN1-type domain 6): involved in, IDA PMID:21980954; IBA
- Lonp2 (lon peptidase 2, peroxisomal): involved in, IBA; IEA; ISO
- Pex5 (peroxisomal biogenesis factor 5): acts upstream of or within, TAS PMID:11792727 | involved in, ISO; ISS PMID:9668159
- Hacl1 (2-hydroxyacyl-CoA lyase 1): involved in, ISS; IEA; ISO

Genes annotated directly: involved in, IEA; ISO (4):
- Pex1 (peroxisomal biogenesis factor 1)
- Pex16 (peroxisomal biogenesis factor 16)
- Pex19 (peroxisomal biogenesis factor 19)
- Pex6 (peroxisomal biogenesis factor 6)

Identifier: GO:0006625
Synonyms: protein-peroxisome targeting
Parent terms: is a protein targeting; is a establishment of protein localization to peroxisome
